hsa-miR-520a-3p
Homo sapiens, DIANA-TarBase v9

Targets supported by HITS-CLIP (103):
AGFG2, AHCTF1, ANK2, ANLN, ANTXR1, ATL3, ATN1, ATP5MF-PTCD1, BABAM2, BICC1, CAMTA1, CAND1, CDC25A, CDK12, CERS6, CLOCK, CNOT1, CPA2, DENND5A, DUSP7, ELK3, EMSY, EOMES, FAM3C, FANCD2,
FAU, FBXO25, FZD6, GALNT16, GPATCH8, GPM6A, GPR137C, HAT1, HIF1AN, HSPA8, HYCC2, IGF2BP1, IGFBP4, IRF9, KIAA1549, KIRREL1, LARP4, LATS2, LMBR1L, LOC128125822, LRP8, MAP3K2, MAP3K9, MEF2C, MEIS1,
MKRN1, MLLT6, MPRIP, MTARC1, NAA16, NBEA, NCAPH, NCOA3, NIPBL, NSD3, PALM2AKAP2, PDCD10, PHC3, PHF3, PHKA1, POGZ, POLE3, POLR3G, PRPF38B, PRR14L, PSME4, RAD23B, RALGAPB, RCN2, RNF169,
RO60, RPS6KA3, SAMD12, SEMA6D, SFXN1, SLC30A7, SLC35B2, SOX11, SPARC, STX16, SYNE2, TCF4, TET3, TLL1, TM9SF2, TRAM1, TRAPPC10, TUFM, UBFD1, UBQLN1, VPS8, WAPL, WSB2, WWP2, ZBTB34,
ZNF207, ZNF335, ZNF704

Targets supported by HITS-CLIP, PAR-CLIP (8):
- KAT6A (lysine acetyltransferase 6A)
- TSC22D2 (TSC22 domain family member 2)
- RBPJ (recombination signal binding protein for immunoglobulin kappa J region)
- DYNC1H1 (dynein cytoplasmic 1 heavy chain 1)
- REEP3 (receptor accessory protein 3)
- TCERG1 (transcription elongation regulator 1)
- ZNF644 (zinc finger protein 644)
- SMG1 (SMG1 nonsense mediated mRNA decay associated PI3K related kinase)

Targets supported by Luciferase Reporter Assay (2):
PFKP CDKN1A

Targets supported by PAR-CLIP (139):
- ADGRL2 (adhesion G protein-coupled receptor L2)
- AGO4 (argonaute RISC component 4)
- ARHGEF10 (Rho guanine nucleotide exchange factor 10)
- ATRX (ATRX chromatin remodeler)
- B2M (beta-2-microglobulin)
- BAMBI (BMP and activin membrane bound inhibitor)
- BBX (BBX high mobility group box domain containing)
- BCL2L11 (BCL2 like 11)
- BRMS1L (BRMS1 like transcriptional repressor)
- C18orf54 (chromosome 18 open reading frame 54)
- CALM1 (calmodulin 1)
- CCNE1 (cyclin E1)
- CCNG2 (cyclin G2)
- CCT5 (chaperonin containing TCP1 subunit 5)
- CD200R1 (CD200 receptor 1)
- CEP350 (centrosomal protein 350)
- CHD8 (chromodomain helicase DNA binding protein 8)
- CHIC1 (cysteine rich hydrophobic domain 1)
- COL4A1 (collagen type IV alpha 1 chain)
- CSE1L (chromosome segregation 1 like)
- CSNK2A1 (casein kinase 2 alpha 1)
- DAZAP2 (DAZ associated protein 2)
- DDX3X (DEAD-box helicase 3 X-linked)
- DDX5 (DEAD-box helicase 5)
- DICER1 (dicer 1, ribonuclease III)
- DIPK1A (divergent protein kinase domain 1A)
- DNAJB9 (DnaJ heat shock protein family (Hsp40) member B9)
- DSE (dermatan sulfate epimerase)
- DYRK2 (dual specificity tyrosine phosphorylation regulated kinase 2)
- EBF4 (EBF transcription factor 4)
- EFNB2 (ephrin B2)
- ERBB3 (erb-b2 receptor tyrosine kinase 3)
- ERBIN (erbb2 interacting protein)
- FAT4 (FAT atypical cadherin 4)
- FBXL4 (F-box and leucine rich repeat protein 4)
- FBXO30 (F-box protein 30)
- FBXO33 (F-box protein 33)
- FIGNL1 (fidgetin like 1)
- FMR1 (fragile X messenger ribonucleoprotein 1)
- FOXJ3 (forkhead box J3)
- FZD5 (frizzled class receptor 5)
- G3BP1 (G3BP stress granule assembly factor 1)
- GABPB1 (GA binding protein transcription factor subunit beta 1)
- GIGYF1 (GRB10 interacting GYF protein 1)
- GOLGA7 (golgin A7)
- GRID2IP (Grid2 interacting protein)
- GSPT1 (G1 to S phase transition 1)
- H4C1 (H4 clustered histone 1)
- HDAC2 (histone deacetylase 2)
- HMGA2 (high mobility group AT-hook 2)
- HNRNPA2B1 (heterogeneous nuclear ribonucleoprotein A2/B1)
- HNRNPUL1 (heterogeneous nuclear ribonucleoprotein U like 1)
- HUWE1 (HECT, UBA and WWE domain containing E3 ubiquitin protein ligase 1)
- IER5 (immediate early response 5)
- INPP5E (inositol polyphosphate-5-phosphatase E)
- ITGB8 (integrin subunit beta 8)
- ITPR3 (inositol 1,4,5-trisphosphate receptor type 3)
- KIF3B (kinesin family member 3B)
- KIF5B (kinesin family member 5B)
- KMT2A (lysine methyltransferase 2A)
- KMT2C (lysine methyltransferase 2C)
- LAMP2 (lysosome associated membrane protein 2)
- LAPTM4A (lysosomal protein transmembrane 4 alpha)
- LDLR (low density lipoprotein receptor)
- LMNB1 (lamin B1)
- MACF1 (microtubule actin crosslinking factor 1)
- MAML2 (mastermind like transcriptional coactivator 2)
- MAP3K3 (mitogen-activated protein kinase kinase kinase 3)
- MBNL1 (muscleblind like splicing regulator 1)
- MED13L (mediator complex subunit 13L)
- MET (MET proto-oncogene, receptor tyrosine kinase)
- METTL3 (methyltransferase 3, N6-adenosine-methyltransferase complex catalytic subunit)
- MRPL42 (mitochondrial ribosomal protein L42)
- MSANTD2 (Myb/SANT DNA binding domain containing 2)
- MSL1 (MSL complex subunit 1)
- MT-CO3 (mitochondrially encoded cytochrome c oxidase III)
- MTMR3 (myotubularin related protein 3)
- MYLIP (myosin regulatory light chain interacting protein)
- NECTIN1 (nectin cell adhesion molecule 1)
- NHSL3 (NHS like 3)
- NR2C2 (nuclear receptor subfamily 2 group C member 2)
- NSD1 (nuclear receptor binding SET domain protein 1)
- OGT (O-linked N-acetylglucosamine (GlcNAc) transferase)
- PAXBP1 (PAX3 and PAX7 binding protein 1)
- PIGBOS1 (PIGB opposite strand 1)
- PIGM (phosphatidylinositol glycan anchor biosynthesis class M)
- POC1B-GALNT4 (POC1B-GALNT4 readthrough)
- POU2F1 (POU class 2 homeobox 1)
- PPP1R15B (protein phosphatase 1 regulatory subunit 15B)
- PPP2R1A (protein phosphatase 2 scaffold subunit Aalpha)
- PPP6C (protein phosphatase 6 catalytic subunit)
- PRKACB (protein kinase cAMP-activated catalytic subunit beta)
- PTPN11 (protein tyrosine phosphatase non-receptor type 11)
- PTPN4 (protein tyrosine phosphatase non-receptor type 4)
- RAB11A (RAB11A, member RAS oncogene family)
- RASA2 (RAS p21 protein activator 2)
- REEP5 (receptor accessory protein 5)
- RFC3 (replication factor C subunit 3)
- RFX7 (regulatory factor X7)
- RNF180 (ring finger protein 180)
- ROMO1 (reactive oxygen species modulator 1)
- RRM2B (ribonucleotide reductase regulatory TP53 inducible subunit M2B)
- RSBN1L (round spermatid basic protein 1 like)
- SC5D (sterol-C5-desaturase)
- SEC23A (SEC23 homolog A, COPII component)
- SLC25A38 (solute carrier family 25 member 38)
- SLC30A1 (solute carrier family 30 member 1)
- SLC38A2 (solute carrier family 38 member 2)
- SLC67A2 (solute carrier family 67 member 2)
- SLC71A1 (solute carrier family 71 member 1)
- SPRED1 (sprouty related EVH1 domain containing 1)
- SPTBN1 (spectrin beta, non-erythrocytic 1)
- SQSTM1 (sequestosome 1)
- SRSF11 (serine and arginine rich splicing factor 11)
- SRSF6 (serine and arginine rich splicing factor 6)
- SUGT1 (SGT1 assembly cochaperone of MIS12 kinetochore complex)
- TARS1 (threonyl-tRNA synthetase 1)
- TIMM17A (translocase of inner mitochondrial membrane 17A)
- TMEM127 (transmembrane protein 127)
- TMEM64 (transmembrane protein 64)
- TMPO (thymopoietin)
- TNRC6A (trinucleotide repeat containing adaptor 6A)
- TPM4 (tropomyosin 4)
- TRIM71 (tripartite motif containing 71)
- TRIR (telomerase RNA component interacting RNase)
- TULP4 (TUB like protein 4)
- TWF1 (twinfilin actin binding protein 1)
- UBE2Q1 (ubiquitin conjugating enzyme E2 Q1)
- UBE3A (ubiquitin protein ligase E3A)
- USP1 (ubiquitin specific peptidase 1)
- VCF1 (VCP nuclear cofactor family member 1)
- WEE1 (WEE1 G2 checkpoint kinase)
- XPO1 (exportin 1)
- ZBTB10 (zinc finger and BTB domain containing 10)
- ZFAND3 (zinc finger AN1-type containing 3)
- ZIC5 (Zic family zinc finger 5)
- ZNF148 (zinc finger protein 148)
- ZNF711 (ZFX family zinc finger ZNF711)
- ZNF827 (zinc finger protein 827)
